Organism: Caenorhabditis elegans
Source: Gene Ontology annotations
Aspect: biological process
Evidence codes: IBA biological aspect of ancestor

Genes annotated directly (1):
- ctns-1 (Cystinosin homolog): involved in, IBA

Further genes annotated to more specific terms (1):
laat-1

GO term: vacuolar transmembrane transport
The process in which a solute is transported from one side of the vacuolar membrane to the other.
Identifier: GO:0034486
Synonyms: vacuolar membrane transport
Parent terms: is a transmembrane transport
Child terms with annotated genes: amino acid transmembrane export from vacuole (2); transmembrane transport from lysosomal lumen to cytosol (1)
